neuropeptide hormone activity
Drosophila melanogaster, Gene Ontology annotations

The action characteristic of a neuropeptide hormone, any peptide hormone that acts in the central nervous system. A neuropeptide is any of several types of molecules found in brain tissue, composed of short chains of amino acids; they include endorphins, enkephalins, vasopressin, and others. They are often localized in axon terminals at synapses and are classified as putative neurotransmitters, although some are also hormones.

Identifier: GO:0005184
Synonyms: neurohormone
Parent terms: is a hormone activity; is a neuropeptide activity
Child terms with annotated genes: eclosion hormone activity (1); ecdysis-triggering hormone activity (3); prothoracicotrophic hormone activity (1)
Aspect: molecular function
Evidence codes: IBA biological aspect of ancestor; IC inferred by curator; IDA direct assay; IEA electronic annotation; IMP mutant phenotype; IPI physical interaction; ISS sequence or structural similarity; NAS non-traceable author statement; TAS traceable author statement

Genes annotated directly (27):
- Proc (Proctolin): enables, IDA PMID:2892897; IDA PMID:8584206
- CCHa2 (CCHamide-2): enables, IDA PMID:21110953; IEA; IBA
- Akh (Adipokinetic hormone): enables, TAS PMID:11179818; NAS PMID:11381038; IDA PMID:2117437
- CNMa (CNMamide): enables, IDA PMID:24796791
- ETH (Ecdysis triggering hormone): enables, TAS PMID:11179818
- Nplp4 (Neuropeptide-like precursor 4): enables, NAS PMID:12171930
- Nplp1 (Neuropeptide-like precursor 1): enables, NAS PMID:12171930; IDA PMID:21893139
- Dsk (Drosulfakinin): enables, NAS PMID:11179818; NAS PMID:11381038; IDA PMID:22885328
- NPF (neuropeptide F): enables, IMP PMID:10499420; TAS PMID:11179818; NAS PMID:11381038
- Crz (Corazonin): enables, TAS PMID:11179818; ISS
- Ms (Myosuppressin): enables, TAS PMID:11179818; NAS PMID:11381038
- CCHa1 (CCHamide-1): enables, IDA PMID:21110953; IEA; IBA
- AstA (Allatostatin A): enables, NAS PMID:11179818; IEA
- amn (amnesiac): enables, TAS PMID:11179818
- Burs (Bursicon): contributes to, IDA PMID:15703293; IC PMID:15811337; IBA
- Lk (Leucokinin): enables, IMP PMID:20493701
- Nplp3 (Neuropeptide-like precursor 3): enables, NAS PMID:12171930
- Pdf (Pigment-dispersing factor): enables, TAS PMID:11179818; NAS PMID:11381038; NAS PMID:9615286
- Pburs (Partner of Bursicon): contributes to, IDA PMID:15703293; IC PMID:15811337 | enables, IEA
- sNPF (short neuropeptide F precursor): enables, IDA PMID:12171930
- Capa (Capability): enables, IMP PMID:11959669
- Tk (Tachykinin): enables, IPI with TkR99D PMID:17141920; IPI with TkR86C PMID:19022310
- ITP (Ion transport peptide): enables, NAS PMID:11179818; IEA
- Mip (Myoinhibiting peptide precursor): enables, NAS PMID:11179818; NAS PMID:11381038
- Eh (Eclosion hormone): enables, TAS PMID:11179818
- Nplp2 (Neuropeptide-like precursor 2): enables, NAS PMID:12171930
- SIFa (SIFamide): enables, IMP (has input SIFaR; part of male mating behavior) PMID:41035691

Further genes annotated to more specific terms (2):
Hug Ptth
